Organism: Homo sapiens
Source: CellMarker 2.0
Tissue: Skin
Condition: Cutaneous Squamous Cell Carcinoma

Marker genes (10):
- ARG1 (arginase 1): experiment (PMID 34183355)
- CEBPB (CCAAT enhancer binding protein beta): experiment (PMID 34183355)
- CYBB (cytochrome b-245 beta chain): experiment (PMID 34183355)
- IL10 (interleukin 10): experiment (PMID 34183355)
- IL4R (interleukin 4 receptor): experiment (PMID 34183355)
- S100A8 (S100 calcium binding protein A8): experiment (PMID 34183355)
- S100A9 (S100 calcium binding protein A9): experiment (PMID 34183355)
- STAT3 (signal transducer and activator of transcription 3): experiment (PMID 34183355)
- TGFB1 (transforming growth factor beta 1): experiment (PMID 34183355)
- VEGFA (vascular endothelial growth factor A): experiment (PMID 34183355)

Cell type: Myeloid derived suppressor cell, Skin, Cutaneous Squamous Cell Carcinoma
Papers: The CD200-CD200R Axis Promotes Squamous Cell Carcinoma Metastasis via Regulation of Cathepsin K. Cancer research 2021 (PMID 34183355)
